Set: Severe combined immunodeficiency due to CTPS1 deficiency ORPHA:420573
Species: Homo sapiens
Database: Enrichr library Orphanet Augmented 2021
Set type: genes associated with a disease
Resource: http://www.orphadata.org/

Genes (101):
ARHGAP11A, AURKA, AURKB, BIRC5, BUB1, BUB1B, BYSL, CCNA2, CCNB1, CCNB2, CCNE1, CCT2, CCT3, CCT4, CCT5, CCT6A, CCT7, CDC20, CDC25A, CDC45, CDC6, CDCA2, CDCA5, CDCA8, CENPA,
CENPN, CENPO, CEP55, CHEK1, CIP2A, CTPS1, DEPDC1B, DKC1, DSCC1, DTL, ERCC6L, EXO1, FANCI, FEN1, GART, GINS2, GMNN, HASPIN, HROB, HSPD1, KIF20A, KIF23, KIF2C, KIF4A, KIFC1,
KNSTRN, KPNA2, MAD2L1, MCM10, MCM2, MCM3, MCM4, MELK, MRTO4, NCAPG, NCAPG2, NCAPH, NDC1, NME1, NOLC1, NPM1, NUF2, ORC1, PAICS, PBK, PLK1, POC1A, PPAT, PRC1, PSMG1,
RACGAP1, RAD51, RAD54L, RAN, RANBP1, RCC1, RFC3, RFC4, RRM1, RUVBL1, SPAG5, TEDC2, TICRR, TIMELESS, TPX2, TRAIP, TRIP13, TSR1, TTK, TWNK, TYMS, UBE2T, UCK2, URB2, XPO5,
ZWINT
